Organism: Gallus gallus
Source: Gene Ontology annotations
Aspect: molecular function
Evidence codes: IBA biological aspect of ancestor

Genes annotated directly (2):
- CD1G (CD1G molecule): enables, IBA
- CD1F (CD1F molecule): enables, IBA

GO term: endogenous lipid antigen binding
Binding to an endogenous cellular lipid antigen.
Identifier: GO:0030883
Parent terms: is a lipid antigen binding
